Organism: Homo sapiens
Source: Harmonizome dataset GeneRIF Biological Term Annotations
Set type: biological term
Association: gene-biological term associations from literature-supported statements describing functions of genes
Measurement: association by literature curation

Genes (7):
- CSPG4 (chondroitin sulfate proteoglycan 4)
- MITF (melanocyte inducing transcription factor)
- AXL (AXL receptor tyrosine kinase)
- GPR143 (G protein-coupled receptor 143)
- PMEL (premelanosome protein)
- WNT5A (Wnt family member 5A)
- MLANA (melan-A)

Set: mart1
